Organism: Homo sapiens
Source: Rat Genome Database disease ontology annotations
Evidence codes: EXP inferred from experiment; IAGP association of genotype and phenotype; ISS sequence or structural similarity

Genes annotated directly (1):
- PCNT (pericentrin): EXP from CTD; IAGP from ClinVar; IAGP from OMIM; 15 more

Disease: microcephalic osteodysplastic primordial dwarfism type II
An osteochondrodysplasia that is a form of microcephalic osteodysplastic primordial dwarfism that has material basis in homozygous or compound heterozygous mutation in the PCNT gene, encoding pericentrin, on chromosome 21q22. It is characterized by intrauterine growth retardation, severe proportionate short stature, and microcephaly.
Identifier: DOID:0060609
Synonyms: Majewski osteodysplastic primordial dwarfism type II; microcephalic osteodysplastic primordial dwarfism, type 2; microcephalic osteodysplastic primordial dwarfism with tooth abnormalities; MOPD2; MOPD II; MOPDII
Parent terms: is a autosomal recessive disease; is a Microcephalic Osteodysplastic Primordial Dwarfism
